Organism: Homo sapiens
Source: Harmonizome dataset DISEASES Text-mining Gene-Disease Association Evidence Scores
Set type: disease
Association: gene-disease associations from automated text-mining of biomedical literature
Measurement: association by text-mining

Genes (17):
EDC4 CST7 MAFF PMP22 DLAT PDHX BMP2K SKAP2 LST1 CAMP SIK1 UBE2K LAX1 CD6 NOTCH3 NOTCH4 NOTCH1

Gene set: ulnar neuropathy
